GO term: alpha-galactosidase activity
Species: Schizosaccharomyces pombe
Database: Gene Ontology annotations
Description: Catalysis of the hydrolysis of terminal, non-reducing alpha-D-galactose residues in alpha-D-galactosides, including galactose oligosaccharides, galactomannans and galactolipids.
Identifier: GO:0004557
Synonyms: melibiase activity
Parent terms: is a galactosidase activity
Aspect: molecular function
Evidence codes: IDA direct assay; IEA electronic annotation

Genes annotated directly (1):
- mel1 (melibiase): enables, IDA PMID:15580593; IEA
